# mediator complex binding

Organism: Gallus gallus
Source: Gene Ontology annotations
Aspect: molecular function
Evidence codes: IEA electronic annotation

Binding to a mediator complex. The mediator complex is a protein complex that interacts with the carboxy-terminal domain of the largest subunit of RNA polymerase II and plays an active role in transducing the signal from a transcription factor to the transcriptional machinery. The Saccharomyces complex contains several identifiable subcomplexes: a head domain comprising Srb2, -4, and -5, Med6, -8, and -11, and Rox3 proteins; a middle domain comprising Med1, -4, and -7, Nut1 and -2, Cse2, Rgr1, Soh1, and Srb7 proteins; a tail consisting of Gal11p, Med2p, Pgd1p, and Sin4p; and a regulatory subcomplex comprising Ssn2, -3, and -8, and Srb8 proteins. Metazoan mediator complexes have similar modular structures and include homologs of yeast Srb and Med proteins.

Genes annotated directly (2):
- GLI3 (GLI family zinc finger 3): enables, IEA
- SMC3 (structural maintenance of chromosomes 3): enables, IEA

Identifier: GO:0036033
Parent terms: is a protein-containing complex binding
